Organism: Macaca mulatta
Source: Gene Ontology annotations
Aspect: biological process
Evidence codes: IEA electronic annotation

Genes annotated directly: involved in, IEA (6):
OAS3, RNF135, PHB1, RIGI, PHB2, CLPB

GO term: RIG-I signaling pathway
The series of molecular signals initiated by the binding ssRNA or dsRNA from another organism to the cytoplasmic pattern recognition receptor (PRR) RIG-1 (also known as DDX58). RIG-I detects RNA synthesized during viral replication or shed by non-viral pathogens, and triggers a signaling pathway to protect the host against infection, for example by inducing the expression of cytokines.
Identifier: GO:0039529
Synonyms: DDX58 signaling pathway; retinoic acid inducible gene I signaling pathway; RIG-I signalling pathway; RIG-I-like receptor (RLR) signaling pathway; RIG-like helicase signaling pathway; RIG-like receptor signaling pathway
Parent terms: is a cytoplasmic pattern recognition receptor signaling pathway
